Organism: Mus musculus
Source: Mouse Genome Informatics, Mammalian Phenotype annotations of single-gene genotypes

Genes whose perturbation gives this phenotype (3):
- Dao (D-amino acid oxidase): Dao<G181R>/Dao<G181R> PMID:8100053
- Dbt (dihydrolipoamide branched chain transacylase E2): Dbt<tm1Geh>/Dbt<tm1Geh> PMID:16579849
- Pycr2 (pyrroline-5-carboxylate reductase family, member 2): Pycr2<m1J>/Pycr2<m1J> PMID:33734376

Phenotype: decreased circulating glutamic acid level
reduction in the amount per unit of blood of glutamic acid (2-aminopentanedioic acid), a non-essential alpha-amino used in the biosynthesis of proteins; its anion form, glutamate, is the major excitatory neurotransmitter in the mammalian central nervous system and also serves as the metabolic precursor of gamma-aminobutyric acid (GABA), an inhibitory neurotransmitter
Identifier: MP:0030740
Synonyms: reduced circulating glutamic acid level
Parent terms: is a decreased circulating amino acid level; is a decreased glutamic acid level; is a abnormal circulating glutamic acid level
